# phagocytosis, recognition

Organism: Mus musculus
Source: Gene Ontology annotations
Aspect: biological process
Evidence codes: IBA biological aspect of ancestor; IDA direct assay; IEA electronic annotation; IMP mutant phenotype; ISO sequence orthology; ISS sequence or structural similarity

The initial step in phagocytosis involving adhesion to bacteria, immune complexes and other particulate matter, or an apoptotic cell and based on recognition of factors such as bacterial cell wall components, opsonins like complement and antibody or protein receptors and lipids like phosphatidyl serine, and leading to intracellular signaling in the phagocytosing cell.

Genes annotated directly (19):
- Ighg3 (Immunoglobulin heavy constant gamma 3): acts upstream of or within, IDA PMID:11911823; IDA PMID:9551950
- Ighg (Immunoglobulin heavy chain (gamma polypeptide)): involved in, IEA
- Cd209b (CD209b antigen): acts upstream of or within, IDA PMID:14707091
- Tulp1 (TUB like protein 1): acts upstream of or within, IMP PMID:19837063; IDA PMID:20978472
- Ighg2b (immunoglobulin heavy constant gamma 2B): acts upstream of or within, IDA PMID:11911824; IDA PMID:8769481; IDA PMID:9743367 | involved in, IEA
- Colec12 (collectin sub-family member 12): involved in, IEA; ISO; ISS PMID:11564734
- Ighg1 (immunoglobulin heavy constant gamma 1 (G1m marker)): acts upstream of or within, IDA PMID:11911823; IDA PMID:11911824; IDA PMID:8769481; IDA PMID:9551950; 2 more | involved in, IEA
- Ighg2c (immunoglobulin heavy constant gamma 2C): involved in, IEA
- Tub (TUB bipartite transcription factor): acts upstream of or within, IMP PMID:19837063; IDA PMID:20978472
- Sirpa (signal-regulatory protein alpha): acts upstream of or within, IDA PMID:14634079
- Trem2 (triggering receptor expressed on myeloid cells 2): involved in, IEA; ISO
- Ighg2a (immunoglobulin heavy constant gamma 2A): acts upstream of or within, IDA PMID:11911823; IDA PMID:11911824; IDA PMID:8769481; IDA PMID:9743367; 1 more | involved in, IEA
- Adgrb1 (adhesion G protein-coupled receptor B1): involved in, IMP PMID:21245295
- Fcgr1 (Fc receptor, IgG, high affinity I): acts upstream of or within, IMP PMID:11911823; IMP PMID:11911824; IMP PMID:9551950
- Scarb1 (scavenger receptor class B, member 1): involved in, ISO
- Clec7a (C-type lectin domain family 7, member a): acts upstream of or within, IDA PMID:14707091 | involved in, IBA; IEA; ISO
- Mfge8 (milk fat globule EGF and factor V/VIII domain containing): acts upstream of or within, IDA PMID:12000961
- Fcgr3 (Fc receptor, IgG, low affinity III): acts upstream of or within, IMP PMID:8769481; IMP PMID:9743367; IMP PMID:9834201
- Cd36 (CD36 molecule): acts upstream of or within, IDA PMID:16061696

Further genes annotated to more specific terms (4):
- Fcnb (ficolin B)
- Megf10 (multiple EGF-like-domains 10)
- Pear1 (platelet endothelial aggregation receptor 1)
- Jmjd6 (jumonji domain containing 6)

Identifier: GO:0006910
Synonyms: recognition of phagocytosed substance by phagocytic cell
Parent terms: is a cell recognition; part of phagocytosis
Child terms with annotated genes: recognition of apoptotic cell (5)
